microRNA set: mast cell chemotaxis (GO:0002551)
Species: Mus musculus
Database: miEAA, GO Annotations indirect mature

microRNAs (6):
- mmu-miR-222-3p
- mmu-miR-149-5p
- mmu-miR-193b-3p
- mmu-miR-7b-5p
- mmu-miR-124-3p
- mmu-miR-221-3p
